DFNA5
Homo sapiens, Harmonizome dataset Pathway Commons Protein-Protein Interactions

deafness, autosomal dominant 5. Hearing impairment is a heterogeneous condition with over 40 loci described. The protein encoded by this gene is expressed in fetal cochlea, however, its function is not known. Nonsyndromic hearing impairment is associated with a mutation in this gene. Three transcript variants encoding two different isoforms have been found for this gene. [provided by RefSeq, Jul 2008] (NCBI Entrez Gene Database, 1687)

Link: http://www.ncbi.nlm.nih.gov/gene/1687
Set type: interacting protein
Association: protein-protein associations from low-throughput or high-throughput protein-protein interaction data
Measurement: association by data aggregation

Genes (701):
ERAL1, PNN, CSK, SMCHD1, FYTTD1, CCT7, CKAP5, GOLGB1, SHC1, SRSF11, HDLBP, ELAVL1, HIP1R, LUC7L2, HNRNPAB, FANCI, MACF1, IK, MLKL, KIF11, SNRPB2, KDM1A, TRIM21, HTATSF1, SNRPA,
THAP1, SUPV3L1, PHGDH, PDCD6IP, RUVBL2, RPL23A, SMARCAD1, DDX21, CLASP1, GEMIN6, U2SURP, PSMD13, TAF9, NUP93, RFC2, ATM, RPS3, KMT2D, TLN2, SEH1L, EIF3B, DNM2, VPS33B, POLR2E, ABCF1,
UBE2Q1, PDLIM7, PSMC4, CPSF3, SCYL2, BABAM1, INTS1, MED12L, PSMD2, GTF3C1, TANC2, HNRNPF, CARD10, SRP72, NCOR2, POLR3E, ENAH, DOCK1, BZW1, CDK3, PLEC, CNOT12, COPS6, PCBP1, DDX1,
RPLP0, PCNT, SRP19, TUFM, RPL3, RAD18, HSPD1, AHNAK, CPNE3, LRRC47, EIF4A2, NUP107, PKP3, DHX9, TUBA3E, GTF3C3, TAF12, PABPC1, DOCK2, ACTR1A, NUP155, PSMD12, SRP54, YEATS4, CDC23,
MBD3, STAG2, SND1, PPFIA1, PFKP, GTF2I, EIF4G2, BUB1, STK24, SFPQ, SRSF2, TUBG1, SF3B2, AQR, BZW2, MAP2K4, LRRC1, ANAPC1, MORF4L2, RPL36, ABCF3, SF3B3, RPS6KB2, SFI1, ZC3HC1,
CCNB1, PSMD11, EIF2S3, CCT6A, DDB1, OLA1, PLK1, BCAS2, CPSF1, ECT2, PFKM, NF1, CDK12, SF3A1, MAGED2, AP3B1, TIAL1, NCAPG, KIF2C, SEC23A, NUDC, SNRNP70, ANAPC7, TRRAP, HNRNPM,
AURKA, AFG2A, ARCN1, MVP, PCBP2, TUBGCP3, LRWD1, RPL8, BRD2, NCAPH, SENP3, SPTAN1, RFC5, HSPB1, ANLN, WRNIP1, VRK1, INTS8, CHD7, NONO, TRIP13, MAD1L1, SRSF5, RBM39, SRP68,
SART1, CTNND1, GPS2, SF3B1, PARVB, TBL1XR1, PUM1, COPS3, RPS14, RPS13, BRD7, ARF4, FASN, ELP1, KPNA1, EXOSC10, HNRNPA2B1, CNOT3, CHD1L, ACTL6A, TAF15, MSH2, HELLS, EXOC3, APBB1IP,
MPP2, DDX23, YWHAE, INTS13, SRSF7, IQGAP1, TAOK1, GTF3C5, RBBP7, GTPBP4, TUBA1C, PWP1, SQSTM1, PARP1, EIF3H, MARK2, NSUN5, SEPTIN9, CAPG, INTS6, CDC73, BCLAF1, EIF2S2, OXSR1, USP39,
VPS51, DDX19A, PRPF40A, WDR33, COPS5, POLE, PRPF8, DTYMK, STAT3, FUBP1, CDKN2AIP, LRRC40, EIF4A3, DYNC1LI2, ELF2, KANSL1, INTS12, KPNA2, TUBB, NR2F6, SEC23B, MATR3, SMARCC1, EXOC7, RBM45,
PRPF6, CHD8, LMO7, NUF2, RPL13, PRPF3, RPL22, UBL4A, EHD1, CTNNA1, MRE11, KTI12, SIN3A, HSP90B1, EIF2B4, AKAP8, DEPDC7, EDC4, TNFAIP2, SMARCD1, SYMPK, ARHGEF1, GNAS, GAPDH, LENG9,
HIRA, PRKDC, POGZ, TUBB4B, PIK3R4, NAT10, SRSF4, MYH9, CDC20, RBM15, ILF2, RALY, GSPT1, PTBP2, KIF27, NACC1, U2AF2, TUBA4A, PUM2, LMNA, DSP, RBM7, DCTN1, HSP90AB1, EIF3L,
SUMO1, CCNT1, AFG2B, BRD4, BAZ1A, PRCC, USP10, ITPK1, NCAPD2, RBBP5, PSMC2, ARHGEF2, ARGLU1, STAB1, TRMT1L, SEC24C, XPO6, ROCK2, YY1, HNRNPH1, UMPS, ARAP1, GATAD2B, SNRPD1, EEF1A1,
U2AF1, CTTN, SRRM2, MAP7, EXOC4, CPSF4, CWC15, KIF21A, NOLC1, ILF3, NFKB2, PUF60, TSG101, ANXA11, MAP2K3, METTL13, CSTF3, UPF2, ACIN1, USP24, SMARCA5, HNRNPU, NIBAN2, SNRPD3, SEPTIN7,
EIF5B, FIP1L1, EWSR1, AP1B1, CDC16, BCL7C, SRSF6, EPPK1, PAXIP1, TUBGCP4, SMC3, SNW1, THRAP3, GTF3C2, TARDBP, RNF32-DT, RBBP4, ETF1, SNX2, ORC3, EXOC1, SYNCRIP, ORC2, FAF1, MTA3,
FHOD1, CCT3, RAVER1, GCN1, BTAF1, GNB3, PTBP3, UBE2N, EIF2D, SCAF8, SNRPE, FUS, EIF3G, RANGAP1, CHERP, HSPA8, EIF3I, SMARCB1, MTREX, PELO, VPS33A, HNRNPD, DYNC1H1, DYNC1LI1, PSMC1,
DCTN2, DDX39B, SF3B4, PSMC3, SEC31B, TTK, NRG1, UBE2S, ERCC6L, TRIP12, TMOD3, PRKAG1, ANXA7, EIF4A1, CPSF2, ETV6, MAP2K2, HSP90AA1, SMARCC2, EPB41L3, SRSF1, ATR, EIF2S1, TMPO, DDX19B,
EXOC5, SMARCA2, DRG1, SHROOM3, SUPT16H, DOCK8, ANAPC2, YTHDC2, POLD1, PICALM, ARFGEF2, CLINT1, SNAPC4, RTCB, POLR3D, NELFB, POLR2A, SMC1A, ACTR2, PRP4K, UBC, MTA2, PSMD1, ARF5, HNRNPR,
SPEN, PELP1, DPF2, DMAP1, PTBP1, ILK, EEFSEC, HAUS7, EGFR, EHD4, IPO5, HNRNPC, CHEK1, TPX2, TOX4, GULP1, ZNF638, DDX39A, RPS25, PABPN1, INTS3, COPB2, DIAPH1, RBM14, WDR18,
SREK1, THOC2, ARID1A, MED16, PSTPIP2, HNRNPK, PPP2R1A, SPTBN1, NR2F2, TRAP1, DDX3X, HSPA12A, UCHL5, ADNP, SUGT1, ERCC1, RING1, MAP2K7, BRD8, RAD50, UNC45A, NSF, RPS19, NELFCD, RNF17,
TWF1, PPP2R1B, DNM1L, STAG1, CPSF7, MED12, PBRM1, DDX6, GTPBP1, MELK, RPL7A, PSMC5, YBX3, HNRNPA0, CSE1L, GNA14, BUB1B, XPO5, KNL1, GEMIN4, SF3A3, MYBBP1A, DHX15, RANBP2, CAND1,
UPF1, IPO9, PPP1CA, YLPM1, DDX47, SNRNP200, DOCK5, HNRNPA3, HDAC1, COPA, CDC5L, CCT4, DHX8, RBM4, NPM1, DDX17, MLH1, GMPS, WIZ, CAPZA1, WDR5, ACTB, CNOT1, COPB1, PAK4,
EXOSC6, NDC80, RFC3, NUDT21, CDK9, TCP1, RPL19, ARFIP1, NBN, LAS1L, RNF130, IPO7, XRCC6, USP48, BLM, EHMT1, AURKB, RAD21, THOC1, EXOC2, RXRB, CCT8, SSUH2, KPNB1, HNRNPA1,
HIC2, HLTF, COPG1, RBM10, SMC4, PRPF19, DNAJA1, PURA, RFC4, TNPO1, KIF4A, RUVBL1, SCRIB, USO1, SMN2, EBNA1BP2, UBE2M, RNF2, DDX5, DNAJC13, TAF5L, TUBGCP2, EPS8L2, HBS1L, PTN,
PLRG1, ITGB1BP1, SETX, DDX42, VASP, HDAC2, EFTUD2, GTF3C4, RIOK1, TRUB1, VIM, DDX46, API5, DIDO1, MAGEE2, MDN1, PAK1, NUP37, RPS6KA4, SHOC2, SMC2, RPL24, MSH6, DDX41, PSMC6,
DIAPH3, LDLRAP1, NUCLEOLIN, ATRX, RACGAP1, GATAD2A, CCT5, G3BP2, CUL1, XRN2, RFX5, SRRM1, BRIX1, TUBB1, KHDRBS1, SF3A2, TUBB3, RPL12, PARP4, RIF1, RAE1, CNOT10, HSPA5, MYO15B, CDK1,
BUB3, RBM17, CCT2, MORF4L1, PSMD3, FERMT1, ZNF326, TLN1, RBMX, HSPA6, PKN2, SRSF3, VPS36, NCOR1, HUWE1, PCF11, ZBTB7C, FEN1, RFX1, RPL31, NR2C2, SNRNP40, RPL4, SNX12, MED4,
SNRPA1, TPR, COPG2, TRIM28, POLR1C, PARVA, RCOR1, SNUPN, WAPL, KIFBP, SMARCE1, NIPBL, EIF3E, LIMS1, RPS18, PPM1D, CHD3, CHD4, BID, CDC27, CLP1, FANCD2, NFIC, UBN1, NUP153,
UBA5
